Cell type: Microvascular, NA
Species: Homo sapiens
Database: singleCellBase
Papers: Intra-and Inter-cellular Rewiring of Human Colon during Uicerative Colitis
Tissue: NA

Markers, PMID 31348891 (40):
- AC011526.1
- ADGRL4 (adhesion G protein-coupled receptor L4)
- BAALC (BAALC binder of MAP3K1 and KLF4)
- C
- CAVIN2 (caveolae associated protein 2)
- CD320 (CD320 molecule)
- CD36 (CD36 molecule (CD36 blood group))
- CLEC14A (C-type lectin domain containing 14A)
- CRIP2 (cysteine rich protein 2)
- DIPK2B (divergent protein kinase domain 2B)
- ECSCR (endothelial cell surface expressed chemotaxis and apoptosis regulator)
- EGFL7 (EGF like domain multiple 7)
- EMCN (endomucin)
- ESAM (endothelial cell adhesion molecule)
- EXOC3L2 (exocyst complex component 3 like 2)
- FABP5 (fatty acid binding protein 5)
- FAM110D (family with sequence similarity 110 member D)
- FAM167B (family with sequence similarity 167 member B)
- FLT1 (fms related receptor tyrosine kinase 1)
- GNG11 (G protein subunit gamma 11)
- GSN (gelsolin)
- HSPA12B (heat shock protein family A (Hsp70) member 12B)
- IFITM3 (interferon induced transmembrane protein 3)
- IGFBP7 (insulin like growth factor binding protein 7)
- KANK3 (KN motif and ankyrin repeat domains 3)
- KDR (kinase insert domain receptor)
- PLVAP (plasmalemma vesicle associated protein)
- PODXL (podocalyxin like)
- RAMP2 (receptor activity modifying protein 2)
- RAMP3 (receptor activity modifying protein 3)
- RBP5 (retinol binding protein 5)
- RP11-536O18.2
- SLC14A1 (solute carrier family 14 member 1 (Kidd blood group))
- SNCG (synuclein gamma)
- SPARC (secreted protein acidic and cysteine rich)
- SPARCL1 (SPARC like 1)
- TM4SF18 (transmembrane 4 L six family member 18)
- TMEM88 (transmembrane protein 88)
- VWA1 (von Willebrand factor A domain containing 1)
- VWF (von Willebrand factor)
